Organism: Xenopus tropicalis
Source: Gene Ontology annotations
Aspect: molecular function
Evidence codes: IBA biological aspect of ancestor

Genes annotated directly: enables, IBA (19):
nrg1, nrg3, sema3a, sema3b, sema3c, sema3d, sema3e, sema3f, sema3fl, sema4a, sema4b, sema4c, sema4d, sema5b, sema6a, sema6b, sema6c, sema6d, sema7a

GO term: chemorepellent activity
Providing the environmental signal that initiates the directed movement of a motile cell or organism towards a lower concentration of that signal.
Identifier: GO:0045499
Synonyms: chemorepellant activity
Parent terms: is a receptor ligand activity
